Relations of Homo sapiens SQSTM1 in curated interaction databases, through Pathway Commons (part 2 of 2)

SQSTM1 interacts with MISP (IntAct) [PMID 28877994]; MITF (BioGRID) [PMID 35092699]; MLH1 (IntAct/BioGRID) [PMID 20706999]; MLST8 (BioGRID) [PMID 21981924]; MMS19 (BioGRID) [PMID 33545068]; MOAP1 (BioGRID) [PMID 33393215]; MOCOS (IntAct) [PMID 28877994]; MOGS (BioGRID) [PMID 30581152]; MORF4L2 (BioGRID) [PMID 33545068]; MOV10 (IntAct/BioGRID) [PMID 22658674, 28877994]; MPRIP (IntAct/BioGRID) [PMID 28877994, 30581152]; MRPL38 (IntAct/BioGRID) [PMID 20562859, 33545068]; MRPS11 (BioGRID) [PMID 33545068]; MRPS18B (BioGRID) [PMID 30581152]; MRPS21 (BioGRID) [PMID 33545068]; MRPS22 (BioGRID) [PMID 30581152]; MRPS23 (BioGRID) [PMID 33545068]; MRPS26 (BioGRID) [PMID 30581152]; MRPS28 (BioGRID) [PMID 30581152]; MRPS34 (BioGRID) [PMID 30581152, 33545068]; MRPS9 (IntAct/BioGRID) [PMID 20562859, 30581152]; MSI2 (IntAct) [PMID 28877994]; MTCL1 (BioGRID) [PMID 33545068]; MTDH (BioGRID) [PMID 22199357, 30581152]; MTHFD1 (BioGRID) [PMID 33545068].
SQSTM1 interacts with MTMR4 (BioGRID) [PMID 33545068]; MTOR (BioGRID) [PMID 21981924, 26279575, 34037656, 34819832]; MTUS1 (IntAct) [PMID 28877994]; MTUS2 (IntAct) [PMID 28877994]; MTX1 (BioGRID) [PMID 29149599, 34037656]; MTX2 (BioGRID) [PMID 30581152, 34037656]; MVP (IntAct) [PMID 28877994]; MYC (BIND/IntAct/BioGRID) [PMID 12808131, 17314511, 29467282, 35013218, 36424410, 37219487]; MYD88 (BioGRID) [PMID 20837465]; MYH9 (IntAct) [PMID 28877994]; MYL12B (IntAct) [PMID 28877994]; MYL6 (IntAct) [PMID 28877994]; MYO18A (IntAct) [PMID 28877994]; MYO1B (IntAct/BioGRID) [PMID 28877994, 30581152]; MYO1D (IntAct) [PMID 28877994]; MYO5A (BioGRID) [PMID 30581152]; MYO6 (IntAct/BioGRID) [PMID 28877994, 29467281]; MYOF (IntAct) [PMID 28877994]; NACA (IntAct) [PMID 28877994]; NAE1 (BioGRID) [PMID 34079125]; NAGK (IntAct) [PMID 28877994]; NANOG (BioGRID) [PMID 35311460]; NAP1L1 (IntAct) [PMID 28877994]; NAPA (IntAct) [PMID 28877994]; NAPG (IntAct) [PMID 28877994].
SQSTM1 interacts with NAV1 (BioGRID) [PMID 34079125]; NBR1 (IntAct/BioGRID/HPRD) [PMID 12813044, 15802564, 16861740, 19250911, 20562859, 20808283 and 12 more]; NCBP1 (IntAct) [PMID 28877994]; NCL (IntAct) [PMID 28877994]; NCOA4 (BioGRID) [PMID 33545068]; NCOR1 (BioGRID) [PMID 14702098]; NCOR2 (IntAct) [PMID 37219487]; NDE1 (IntAct) [PMID 28877994]; NDUFA5 (IntAct/BioGRID) [PMID 20562859, 26043024]; NDUFS2 (IntAct/BioGRID) [PMID 20562859, 26043024, 28877994]; NDUFS3 (BioGRID) [PMID 26043024]; NECAP1 (IntAct) [PMID 28877994]; NEDD4 (BioGRID) [PMID 29021346, 31578285, 34833029, 35452957]; NEDD8 (BioGRID) [PMID 33665565]; NEFM (IntAct/BioGRID) [PMID 20562859]; NELFCD (BioGRID) [PMID 34079125]; NFE2L2 (BioGRID) [PMID 20421418]; NFIX (BioGRID) [PMID 30581152]; NGFR (BioGRID) [PMID 12034707, 23017601]; NHERF2 (IntAct) [PMID 28877994]; NIF3L1 (BioGRID) [PMID 33545068]; NIPBL (BioGRID) [PMID 33545068]; NIPSNAP1 (IntAct/BioGRID) [PMID 20562859, 30581152, 34037656, 35271311]; NIPSNAP2 (IntAct/BioGRID) [PMID 20562859, 26043024, 30581152, 34037656]; NLRC5 (BioGRID) [PMID 36126167].
SQSTM1 interacts with NLRP3 (BioGRID) [PMID 32003754]; NLRP6 (BioGRID) [PMID 36223738]; NOD2 (IntAct/BioGRID) [PMID 23437331, 30833792, 35066577]; NOL8 (BioGRID) [PMID 30581152]; NOL9 (BioGRID) [PMID 30581152]; NOTCH1 (BioGRID) [PMID 27806347, 30207627]; NPM1 (IntAct/BioGRID) [PMID 21187718, 23402259, 25973309, 28877994, 33545068]; NPR3 (BioGRID) [PMID 33545068]; NR2F2 (HPRD) [PMID 8910285]; NR4A1 (BioGRID) [PMID 28388439, 34645818]; NRBF2 (BioGRID) [PMID 34079125]; NSF (IntAct) [PMID 28877994]; NSUN4 (IntAct/BioGRID) [PMID 20562859, 26043024]; NT5C2 (BioGRID) [PMID 33545068]; NTRK1 (IntAct/DIP/BioGRID/HPRD) [PMID 11244088, 12471037, 17389358, 18174161, 18457658, 25708205]; NTRK2 (BioGRID/HPRD) [PMID 12471037, 18457658]; NTRK3 (BioGRID/HPRD) [PMID 12471037]; NUB1 (BioGRID) [PMID 31691796]; NUDC (IntAct) [PMID 28877994]; NUDT19 (BioGRID) [PMID 34079125]; NUFIP2 (IntAct) [PMID 28877994]; NUMB (IntAct) [PMID 28877994]; NUP155 (BioGRID) [PMID 33545068]; NUP188 (BioGRID) [PMID 33545068]; NUPR1 (BioGRID) [PMID 32780723].
SQSTM1 interacts with NWD1 (IntAct) [PMID 28877994]; NXF1 (BioGRID) [PMID 22658674]; OAS1 (IntAct) [PMID 28877994]; OAT (IntAct) [PMID 28877994]; OCIAD1 (BioGRID) [PMID 32877691]; OCLN (IntAct) [PMID 28877994]; OCRL (IntAct/BioGRID) [PMID 28877994, 34079125]; ODF2 (IntAct) [PMID 35709258]; OFD1 (DIP/BioGRID) [PMID 24089205, 30581152]; OGT (IntAct/BioGRID) [PMID 28877994, 32994395]; OLA1 (IntAct) [PMID 28877994]; OPTN (IntAct/BioGRID) [PMID 25026213, 31723608, 33545068]; OSBPL8 (IntAct/BioGRID) [PMID 20562859, 28877994, 30581152]; OTUD7B (BioGRID) [PMID 32453962, 35100065]; OXSR1 (BioGRID) [PMID 33545068]; P2RY6 (IntAct/BioGRID) [PMID 30833792]; P4HB (IntAct) [PMID 28877994]; PA2G4 (IntAct) [PMID 28877994]; PABPC1 (IntAct/BioGRID) [PMID 28877994, 33545068]; PABPC4 (BioGRID) [PMID 33545068]; PACSIN2 (IntAct) [PMID 28877994]; PADI1 (BioGRID) [PMID 29507222]; PAFAH1B1 (BioGRID) [PMID 30581152]; PAICS (IntAct/BioGRID) [PMID 28877994, 33545068]; PAIP1 (BioGRID) [PMID 33545068].
SQSTM1 interacts with PAK4 (BioGRID) [PMID 34079125]; PALM (IntAct) [PMID 28877994]; PALM2AKAP2 (IntAct) [PMID 28877994]; PALM3 (IntAct) [PMID 28877994]; PALS1 (IntAct) [PMID 28877994]; PAN2 (BioGRID) [PMID 23398456]; PARD3 (BioGRID) [PMID 30581152]; PARK7 (BioGRID) [PMID 29976090]; PARP1 (BioGRID) [PMID 28796254, 31536960]; PARP10 (BioGRID) [PMID 22992334]; PARS2 (IntAct) [PMID 20562859]; PATL1 (IntAct) [PMID 28877994]; PAWR (IntAct/BioGRID) [PMID 11755531, 28877994]; PBXIP1 (IntAct) [PMID 28877994]; PCBP1 (IntAct) [PMID 28877994]; PCBP2 (IntAct) [PMID 28877994]; PCK1 (BioGRID) [PMID 21726808]; PCLAF (BioGRID) [PMID 33545068]; PCM1 (DIP) [PMID 24089205]; PCNA (IntAct) [PMID 28877994]; PCNT (BioGRID) [PMID 30581152]; PCYT1A (IntAct) [PMID 28877994]; PDCD4 (BioGRID) [PMID 31952347]; PDCD6 (BioGRID) [PMID 33545068]; PDE4A (BioGRID) [PMID 20600853].
SQSTM1 interacts with PDHA1 (IntAct) [PMID 28877994]; PDLIM1 (IntAct) [PMID 28877994]; PDLIM2 (IntAct) [PMID 28877994]; PDLIM3 (BioGRID) [PMID 34079125]; PDLIM5 (BioGRID) [PMID 34079125]; PDLIM7 (BioGRID) [PMID 34079125]; PDPK1 (IntAct/BioGRID) [PMID 31980649, 32707033]; PEBP1 (BioGRID) [PMID 34079125]; PELI1 (BioGRID) [PMID 36179399]; PEX5 (IntAct/DIP/BioGRID) [PMID 26344566]; PFKM (BioGRID) [PMID 33545068]; PFKP (BioGRID) [PMID 33545068]; PGAM5 (BioGRID) [PMID 30581152]; PGD (IntAct/BioGRID) [PMID 28877994, 33545068]; PGK1 (IntAct) [PMID 28877994]; PHB1 (BioGRID) [PMID 27025967]; PHB2 (IntAct/BioGRID) [PMID 28877994, 29416008, 36223738]; PHF21A (BioGRID) [PMID 34709266]; PHGDH (IntAct/BioGRID) [PMID 28877994, 33545068]; PHLPP1 (BioGRID) [PMID 33397691]; PIBF1 (BioGRID) [PMID 30581152]; PICALM (IntAct) [PMID 28877994]; PIK3C2A (IntAct) [PMID 28877994]; PIK3C2B (BioGRID) [PMID 34079125]; PIK3CA (IntAct/BioGRID) [PMID 18230642, 18624398, 27684187].
SQSTM1 interacts with PIK3R1 (BioGRID) [PMID 9564850]; PIK3R2 (BioGRID) [PMID 9564850]; PINK1 (IntAct/BioGRID) [PMID 30907226, 31300519, 32707033]; PJA2 (BioGRID) [PMID 34079125]; PKHD1 (BioGRID) [PMID 30581152]; PLBD1 (IntAct) [PMID 28877994]; PLEC (IntAct) [PMID 20562859]; PLEKHA7 (IntAct) [PMID 28877994]; PLEKHG3 (IntAct) [PMID 28877994]; PLIN1 (BioGRID) [PMID 28951592, 30741926]; PLIN3 (IntAct) [PMID 28877994]; PLN (BioGRID) [PMID 26040000]; PLS1 (IntAct) [PMID 28877994]; PLS3 (IntAct) [PMID 28877994]; PMAIP1 (BioGRID) [PMID 34332177]; PML (IntAct/BioGRID) [PMID 21187718, 25973309, 26496610, 32802177]; PNKP (BioGRID) [PMID 30581152]; PNN (IntAct) [PMID 28877994]; POGLUT1 (BioGRID) [PMID 33961781]; POLDIP2 (IntAct) [PMID 28877994]; POLR2B (BioGRID) [PMID 33545068]; POLRMT (BioGRID) [PMID 30581152]; PON2 (IntAct) [PMID 28877994]; POTEE (IntAct) [PMID 28877994]; PPA1 (IntAct) [PMID 28877994].
SQSTM1 interacts with PPHLN1 (IntAct/BioGRID) [PMID 21900206]; PPIA (BioGRID) [PMID 32774749]; PPL (IntAct) [PMID 28877994]; PPME1 (IntAct) [PMID 28877994]; PPP1CA (IntAct/BioGRID) [PMID 28877994, 29669786]; PPP1CB (IntAct) [PMID 28877994]; PPP1R12A (IntAct) [PMID 28877994]; PPP1R13B (BioGRID) [PMID 34079125]; PPP1R9B (IntAct) [PMID 28877994]; PPP2CB (IntAct) [PMID 28877994]; PPP2R1A (IntAct/BioGRID) [PMID 28877994, 30581152, 33545068]; PPP2R3B (BioGRID) [PMID 34079125]; PPP2R5D (BioGRID) [PMID 34079125]; PPP6R3 (BioGRID) [PMID 33545068]; PRC1 (BioGRID) [PMID 31586073]; PRDM9 (IntAct/BioGRID) [PMID 24981860]; PRKACA (IntAct/BioGRID) [PMID 28877994, 33545068]; PRKAG1 (IntAct) [PMID 28877994]; PRKAG2 (IntAct) [PMID 32814053]; PRKAR1A (BioGRID) [PMID 33545068]; PRKCD (BioGRID) [PMID 20974803, 28846113]; PRKCI (BIND/IntAct/BioGRID/HPRD) [PMID 9566925, 12813044, 14676191, 16861740, 20562859, 20808283 and 9 more]; PRKCZ (BIND/IntAct/BioGRID/HPRD) [PMID 9566925, 10747026, 11755531, 12813044, 12887891, 15143057 and 14 more]; PRKN (BioGRID) [PMID 23503661, 24906799, 26364802, 26746706, 35256949]; PRMT1 (IntAct) [PMID 28877994].
SQSTM1 interacts with PRMT5 (IntAct) [PMID 28877994]; PROCR (IntAct) [PMID 28877994]; PRPF31 (BioGRID) [PMID 33545068]; PRPF38A (BioGRID) [PMID 30581152]; PRPSAP2 (IntAct) [PMID 28877994]; PRR27 (BioGRID) [PMID 33961781]; PRRC2A (BioGRID) [PMID 30581152]; PRSS8 (IntAct) [PMID 28877994]; PSIP1 (BioGRID) [PMID 33545068]; PSMA6 (BioGRID) [PMID 27791183, 34385323]; PSMB2 (BioGRID) [PMID 32723828]; PSMB4 (BioGRID) [PMID 34385323]; PSMB5 (BioGRID) [PMID 35205670]; PSMC1 (BioGRID) [PMID 33545068]; PSMC2 (BioGRID) [PMID 15340068, 31037147, 33545068]; PSMC3 (BioGRID) [PMID 33545068]; PSMC4 (BioGRID) [PMID 33545068]; PSMC5 (IntAct/BioGRID) [PMID 28877994, 33545068]; PSMC6 (IntAct/BioGRID) [PMID 28877994, 33545068]; PSMD10 (BioGRID) [PMID 22863883]; PSMD11 (IntAct) [PMID 28877994]; PSMD12 (BioGRID) [PMID 22863883, 34079125]; PSMD13 (IntAct) [PMID 28877994]; PSMD14 (BioGRID) [PMID 32723828]; PSMD2 (BioGRID) [PMID 33545068, 35205670].
SQSTM1 interacts with PSMD3 (BioGRID) [PMID 22863883]; PSMD4 (BioGRID) [PMID 15340068]; PSMD6 (IntAct) [PMID 28877994]; PSMD7 (IntAct) [PMID 28877994]; PTBP1 (IntAct) [PMID 28877994]; PTPN13 (IntAct/DIP) [PMID 24316673]; PTRH2 (BioGRID) [PMID 30581152]; PURA (IntAct) [PMID 28877994]; PWP1 (BioGRID) [PMID 30581152]; PXMP2 (BioGRID) [PMID 34079125]; PXN (IntAct/BioGRID) [PMID 31980649]; PYCARD (IntAct/BioGRID) [PMID 22286270, 32003754, 36223738]; QARS1 (IntAct) [PMID 28877994]; QPRT (IntAct) [PMID 28877994]; RAB18 (BioGRID) [PMID 33545068]; RAB1A (BioGRID) [PMID 33545068]; RAB21 (BioGRID) [PMID 33545068]; RAB2A (BioGRID) [PMID 33545068]; RAB39B (IntAct) [PMID 27103069]; RAB5C (BioGRID) [PMID 33545068]; RAB6A (BioGRID) [PMID 33545068]; RAB7A (BioGRID) [PMID 33545068]; RAB8A (IntAct/BioGRID) [PMID 27103069, 33545068]; RACGAP1 (BioGRID) [PMID 33545068]; RAD18 (BioGRID) [PMID 27377895].
SQSTM1 interacts with RAD23A (IntAct/BioGRID/HPRD) [PMID 16189514, 19013454, 31515488]; RAD51 (BioGRID) [PMID 27391408, 28796254, 32588736]; RAD54L2 (IntAct/BioGRID) [PMID 20562859, 26412716, 34079125]; RAE1 (IntAct) [PMID 28877994]; RAF1 (IntAct/BioGRID) [PMID 31980649, 36244648]; RAI14 (IntAct/BioGRID) [PMID 28877994, 30581152]; RALBP1 (IntAct) [PMID 28877994]; RALY (IntAct) [PMID 28877994]; RAPGEF2 (BioGRID) [PMID 30581152]; RARA (BioGRID) [PMID 21187718, 23402259, 25973309, 33545068]; RARS1 (IntAct) [PMID 28877994]; RB1CC1 (BioGRID) [PMID 30853400, 33545068, 34226595]; RBBP5 (IntAct) [PMID 28877994]; RBM12B (BioGRID) [PMID 30581152]; RBM4 (IntAct) [PMID 28877994]; RBM45 (BioGRID) [PMID 25939382]; RC3H1 (BioGRID) [PMID 34079125]; RCN1 (IntAct) [PMID 28877994]; RCN2 (BioGRID) [PMID 26043024]; RCOR1 (BioGRID) [PMID 34709266, 35831314]; RDX (IntAct) [PMID 28877994]; REL (BioGRID) [PMID 27609421]; RELA (BioGRID) [PMID 27609421, 35458235]; RELN (BioGRID) [PMID 14702098]; REPS1 (IntAct) [PMID 28877994].
SQSTM1 interacts with RETN (IntAct/BioGRID) [PMID 28514442, 33961781]; RFC1 (BioGRID) [PMID 33545068]; RFC4 (IntAct/BioGRID) [PMID 28877994, 30581152]; RGS4 (BioGRID) [PMID 34893540]; RHEB (BioGRID) [PMID 33545068]; RHOJ (BioGRID) [PMID 31871319]; RIGI (BioGRID) [PMID 29288164, 31068071, 32612200]; RIPK1 (IntAct/BioGRID/HPRD) [PMID 10356400, 26416459, 32707033]; RIPK2 (BioGRID) [PMID 34079125, 35220902]; RIPK4 (IntAct/BioGRID) [PMID 26972000]; RMND5A (BioGRID) [PMID 29911972]; RNF113A (BioGRID) [PMID 35819319]; RNF114 (BioGRID) [PMID 33545068]; RNF13 (BioGRID) [PMID 35087074]; RNF166 (BioGRID) [PMID 27880896]; RNF168 (BioGRID) [PMID 27345151, 35224690, 36331508]; RNF26 (BioGRID) [PMID 27368102]; RNF31 (BioGRID) [PMID 27545878]; RNF4 (BioGRID) [PMID 29180619, 35236966]; RNF43 (BioGRID) [PMID 34702444]; RNH1 (IntAct) [PMID 28877994]; ROBO1 (BioGRID) [PMID 30581152]; RP2 (IntAct) [PMID 28877994]; RPAP2 (BioGRID) [PMID 34079125]; RPL12 (BioGRID) [PMID 33545068].
SQSTM1 interacts with RPL37 (BioGRID) [PMID 21988832]; RPL37A (BioGRID) [PMID 33545068]; RPL4 (IntAct) [PMID 28877994]; RPL5 (IntAct) [PMID 28877994]; RPL6 (IntAct) [PMID 28877994]; RPLP0 (IntAct) [PMID 28877994]; RPN1 (IntAct) [PMID 28877994]; RPP38 (BioGRID) [PMID 33545068]; RPRD1B (IntAct) [PMID 28877994]; RPS15 (BioGRID) [PMID 30581152]; RPS16 (BioGRID) [PMID 30581152]; RPS17 (BioGRID) [PMID 33545068]; RPS19 (BioGRID) [PMID 33545068]; RPS24 (BioGRID) [PMID 30581152]; RPS26 (BioGRID) [PMID 33545068]; RPS27A (DIP/BioGRID/HPRD) [PMID 8702753, 12857745, 16007098, 17389358, 24642144, 25686248 and 3 more]; RPS5 (BioGRID) [PMID 30581152]; RPS6KB1 (BioGRID) [PMID 21981924]; RPS7 (BioGRID) [PMID 33545068]; RPSA (IntAct) [PMID 28877994]; RPTOR (BioGRID) [PMID 21981924, 26279575]; RRAGB (BioGRID) [PMID 21981924]; RRAGC (BioGRID) [PMID 21981924]; RRBP1 (IntAct/BioGRID) [PMID 28877994, 30581152]; RRM1 (BioGRID) [PMID 33545068].
SQSTM1 interacts with RSPRY1 (IntAct) [PMID 28877994]; RTF2 (IntAct) [PMID 28877994]; RTN3 (BioGRID) [PMID 33545068]; RTN4 (BioGRID) [PMID 33545068]; RXRA (IntAct/BioGRID) [PMID 27684187, 27728806]; S100A6 (BioGRID) [PMID 33545068]; S100A9 (BioGRID) [PMID 30581152]; SAFB (IntAct) [PMID 28877994]; SAMM50 (BioGRID) [PMID 34037656]; SAR1B (BioGRID) [PMID 33545068]; SARS2 (IntAct) [PMID 20562859]; SART1 (BioGRID) [PMID 33545068]; SASS6 (IntAct/BioGRID) [PMID 26638075, 34079125]; SAV1 (IntAct) [PMID 20562859]; SCAMP3 (BioGRID) [PMID 33545068]; SCAP (BioGRID) [PMID 32432943]; SCCPDH (IntAct/BioGRID) [PMID 26186194, 28514442, 33961781]; SCO1 (BioGRID) [PMID 30581152]; SCYL2 (BioGRID) [PMID 34079125]; SDC2 (BioGRID) [PMID 33545068]; SDC4 (IntAct/BioGRID) [PMID 28877994, 33545068]; SDCBP (BioGRID) [PMID 33545068]; SDHA (BioGRID) [PMID 22939629]; SEC13 (IntAct) [PMID 28877994]; SEC16A (BioGRID) [PMID 34079125].
SQSTM1 interacts with SEC23A (IntAct) [PMID 28877994]; SEC23B (IntAct) [PMID 28877994]; SEC24C (IntAct) [PMID 28877994]; SEH1L (IntAct) [PMID 28877994]; SEMA3C (BioGRID) [PMID 33545068]; SEMA7A (IntAct) [PMID 28877994]; SEPHS1 (IntAct) [PMID 28877994]; SEPTIN2 (IntAct) [PMID 28877994]; SEPTIN7 (IntAct/BioGRID) [PMID 28877994, 33545068]; SERPINA1 (BioGRID) [PMID 28121484]; SERPINB1 (IntAct) [PMID 28877994]; SERPINE2 (BioGRID) [PMID 30581152]; SERPINH1 (IntAct) [PMID 28877994]; SESN1 (IntAct/BioGRID) [PMID 23274085]; SESN2 (IntAct/BioGRID) [PMID 23274085, 25040165, 27337507]; SET (IntAct) [PMID 28877994]; SETD1A (IntAct) [PMID 28877994]; SETX (BioGRID) [PMID 33545068]; SF1 (IntAct) [PMID 28877994]; SFN (IntAct/BioGRID) [PMID 36931259]; SFPQ (IntAct) [PMID 28877994]; SGF29 (IntAct) [PMID 28877994]; SGTA (IntAct) [PMID 28877994]; SH3BGRL (IntAct/BioGRID) [PMID 31980649]; SH3GL1 (IntAct) [PMID 28877994].
SQSTM1 interacts with SH3GLB1 (IntAct) [PMID 20562859]; SH3KBP1 (IntAct) [PMID 20551902, 28877994]; SHKBP1 (IntAct) [PMID 28877994]; SHMT2 (BioGRID) [PMID 31536960]; SIPA1L3 (IntAct/BioGRID) [PMID 28877994, 34079125]; SIRT2 (BioGRID) [PMID 34079125]; SKI (BioGRID) [PMID 25670202]; SKP2 (BioGRID) [PMID 29474632]; SLAIN2 (BioGRID) [PMID 34079125]; SLBP (IntAct) [PMID 28877994]; SLC25A1 (BioGRID) [PMID 30581152]; SLC25A10 (BioGRID) [PMID 30581152]; SLC25A11 (BioGRID) [PMID 30581152]; SLC25A3 (BioGRID) [PMID 30581152]; SLC25A4 (BioGRID) [PMID 30581152]; SLC2A1 (IntAct) [PMID 28877994]; SLC2A3 (IntAct) [PMID 28877994]; SLC38A2 (BioGRID) [PMID 33545068]; SLC3A2 (IntAct) [PMID 28877994]; SLIRP (BioGRID) [PMID 31536960]; SLK (BioGRID) [PMID 33545068]; SLX4 (IntAct) [PMID 19596235]; SMAD1 (BIND/HPRD) [PMID 15761153]; SMAD2 (BIND/HPRD) [PMID 15761153]; SMAD3 (BIND/IntAct/BioGRID/HPRD) [PMID 15761153, 21988832].
SQSTM1 interacts with SMAD4 (BIND/HPRD) [PMID 15761153]; SMARCB1 (IntAct/BioGRID) [PMID 34591612]; SMARCD1 (BioGRID) [PMID 30581152]; SMC4 (BioGRID) [PMID 33545068]; SMCR8 (IntAct) [PMID 27103069]; SMG1 (BioGRID) [PMID 30581152]; SMG7 (BioGRID) [PMID 34079125]; SMG8 (BioGRID) [PMID 30581152]; SMN1 (IntAct/BioGRID) [PMID 28877994, 29672276]; SMN2 (IntAct/BioGRID) [PMID 28877994, 29672276]; SMPDL3B (IntAct) [PMID 28877994]; SMTN (IntAct) [PMID 28877994]; SMU1 (BioGRID) [PMID 30581152]; SMURF1 (BIND/BioGRID/HPRD) [PMID 15761153, 35022748]; SMURF2 (IntAct) [PMID 18157088]; SNAP23 (BioGRID) [PMID 30581152]; SNCA (IntAct/BioGRID/HPRD) [PMID 11447312, 22411133, 31230104, 31447645, 32814053]; SND1 (BioGRID) [PMID 31536960, 33545068, 34079125]; SNRNP70 (IntAct) [PMID 28877994]; SNRPE (BioGRID) [PMID 34079125]; SNTB1 (BioGRID) [PMID 30581152]; SNTB2 (BioGRID) [PMID 30581152]; SNW1 (IntAct) [PMID 20467437, 28877994]; SNX9 (IntAct) [PMID 28877994]; SOCS2 (BioGRID) [PMID 34819832].
SQSTM1 interacts with SOCS4 (BioGRID) [PMID 16169070]; SOD1 (IntAct) [PMID 21252941]; SOD3 (BioGRID) [PMID 30581152]; SORBS1 (IntAct) [PMID 28877994]; SORBS2 (IntAct) [PMID 28877994]; SORBS3 (IntAct) [PMID 28877994]; SORD (IntAct) [PMID 28877994]; SOX2 (BioGRID) [PMID 29556337, 31823521, 34732716]; SPART (BioGRID) [PMID 33545068]; SPATA20 (BioGRID) [PMID 30581152]; SPATS2L (BioGRID) [PMID 33545068]; SPECC1 (IntAct) [PMID 28877994]; SPECC1L (IntAct) [PMID 28877994]; SPHK1 (IntAct) [PMID 25216046]; SPINT1 (IntAct) [PMID 28877994]; SPOP (BioGRID) [PMID 34987184]; SPRED2 (BioGRID) [PMID 19822672, 27028858, 30771306]; SPTAN1 (IntAct) [PMID 28877994]; SPTBN1 (IntAct) [PMID 28877994]; SRC (IntAct) [PMID 28877994]; SRP14 (BioGRID) [PMID 30581152]; SRP72 (BioGRID) [PMID 33545068]; SRPK1 (BioGRID) [PMID 33545068]; SRPK2 (BioGRID) [PMID 30581152]; SRPRA (BioGRID) [PMID 30581152].
SQSTM1 interacts with SRRM2 (IntAct/BioGRID) [PMID 16159877, 28877994]; SRRT (IntAct) [PMID 28877994]; SSB (IntAct) [PMID 28877994]; SSBP1 (BioGRID) [PMID 33545068]; SSR1 (IntAct) [PMID 28877994]; SSR3 (BioGRID) [PMID 30581152]; ST13P5 (BioGRID) [PMID 33545068]; ST14 (BioGRID) [PMID 33961781]; STAM (BioGRID) [PMID 33545068]; STARD10 (IntAct) [PMID 28877994]; STARD7 (BioGRID) [PMID 33545068]; STAT1 (BioGRID) [PMID 33024073]; STAT5A (BioGRID) [PMID 21771882]; STAU1 (BioGRID) [PMID 36232890]; STIP1 (BioGRID) [PMID 33545068]; STK17A (BioGRID) [PMID 32265222]; STK3 (IntAct) [PMID 20562859]; STK32C (IntAct/BioGRID) [PMID 32707033]; STK4 (IntAct) [PMID 20562859]; STOML2 (IntAct) [PMID 28877994]; STON2 (IntAct) [PMID 28877994]; STRAP (IntAct) [PMID 28877994]; STRBP (BioGRID) [PMID 33545068]; STUB1 (IntAct/BioGRID) [PMID 23686137, 28877994, 32814053]; STX3 (IntAct) [PMID 28877994].
SQSTM1 interacts with STXBP1 (BioGRID) [PMID 14702098]; SUGP1 (IntAct) [PMID 28877994]; SUGT1 (IntAct) [PMID 28877994]; SWSAP1 (IntAct) [PMID 31665741]; SYNCRIP (IntAct/BioGRID) [PMID 28877994, 33545068]; SYNE3 (BioGRID) [PMID 34079125]; SYNGR2 (BioGRID) [PMID 33545068]; SYNJ1 (IntAct/BioGRID) [PMID 28877994, 34079125]; SYNJ2 (BioGRID) [PMID 34079125]; SYNPO (IntAct) [PMID 28877994]; SYNPO2 (BioGRID) [PMID 23434281]; TAB2 (BioGRID) [PMID 34079125]; TAF1 (BIND) [PMID 12808131]; TAGLN2 (BioGRID) [PMID 33545068]; TALDO1 (IntAct) [PMID 28877994]; TANC1 (BioGRID) [PMID 34079125]; TAOK1 (BioGRID) [PMID 30581152]; TAOK2 (BioGRID) [PMID 30581152]; TARDBP (IntAct/BioGRID) [PMID 18584184, 22674379, 28877994]; TAX1BP1 (BioGRID) [PMID 28820283, 31723608, 33545068]; TBC1D15 (BioGRID) [PMID 33545068]; TBC1D2 (IntAct) [PMID 28877994]; TBC1D4 (IntAct) [PMID 28877994]; TBK1 (IntAct/BioGRID) [PMID 25972374, 27035970, 31810986, 32835772, 33545068, 34996837 and 2 more]; TBL1XR1 (IntAct) [PMID 28877994].
SQSTM1 interacts with TBL2 (IntAct) [PMID 28877994]; TCEA1 (IntAct) [PMID 28877994]; TCEAL2 (IntAct) [PMID 20562859]; TCOF1 (IntAct) [PMID 28877994]; TCP1 (BioGRID) [PMID 33545068]; TDRD3 (BioGRID) [PMID 33545068]; TENT4A (BioGRID) [PMID 34079125]; TENT5C (BioGRID) [PMID 32966780]; TES (BioGRID) [PMID 28378594, 34079125]; TFG (IntAct) [PMID 28877994]; TFRC (IntAct/BioGRID) [PMID 28877994, 33545068]; TGFB1 (BioGRID) [PMID 27684187]; TGFBR1 (BIND/HPRD) [PMID 15761153]; TGFBR2 (BioGRID) [PMID 34000385]; TGM2 (BioGRID) [PMID 22322858, 27031960]; TGOLN2 (BioGRID) [PMID 35696571]; THG1L (IntAct) [PMID 28877994]; THOC6 (IntAct) [PMID 28877994]; TIMM50 (IntAct) [PMID 28877994]; TJP1 (IntAct/BioGRID) [PMID 28877994, 30581152]; TJP2 (IntAct) [PMID 28877994]; TJP3 (IntAct) [PMID 28877994]; TKT (BioGRID) [PMID 14702098]; TM9SF2 (BioGRID) [PMID 33545068]; TMEM160 (IntAct/BioGRID) [PMID 20562859, 33545068].
SQSTM1 interacts with TMEM17 (IntAct/BioGRID) [PMID 26638075]; TMEM192 (BioGRID) [PMID 33545068]; TMEM43 (IntAct) [PMID 28877994]; TMEM59 (BioGRID) [PMID 33545068]; TMLHE (IntAct) [PMID 20562859]; TMOD1 (IntAct) [PMID 28877994]; TMOD3 (IntAct) [PMID 28877994]; TMPO (IntAct/BioGRID) [PMID 28877994, 28902428]; TMX1 (IntAct/BioGRID) [PMID 20562859, 28514442]; TNC (BioGRID) [PMID 30581152]; TNF (BioGRID) [PMID 36223738]; TNFAIP3 (BioGRID) [PMID 28574503, 33545068]; TNFRSF10A (IntAct/BioGRID) [PMID 19427028]; TNFSF18 (BioGRID) [PMID 33961781]; TNIP1 (BioGRID) [PMID 33545068, 34079125]; TNK2 (BioGRID) [PMID 24413169]; TNKS1BP1 (IntAct/BioGRID) [PMID 28877994, 33545068]; TNPO1 (BioGRID) [PMID 33545068]; TNPO3 (BioGRID) [PMID 33545068]; TNRC6A (IntAct/BioGRID) [PMID 28877994, 34079125]; TNRC6B (IntAct/BioGRID) [PMID 28877994, 34079125]; TOE1 (IntAct/HPRD) [PMID 16169070]; TOLLIP (IntAct/BioGRID) [PMID 25042851, 27368102, 33545068]; TOM1 (IntAct) [PMID 28877994]; TOMM40 (IntAct/BioGRID) [PMID 28877994, 34037656].
SQSTM1 interacts with TP53 (BioGRID) [PMID 16793543, 25144556, 27031960, 35216629, 35439056]; TP53BP2 (BioGRID) [PMID 34079125]; TP53INP1 (BioGRID) [PMID 22421968]; TPD52L2 (IntAct) [PMID 37219487]; TPI1 (BioGRID) [PMID 35509067]; TPM1 (IntAct) [PMID 28877994]; TPM2 (BioGRID) [PMID 33545068]; TPP1 (BioGRID) [PMID 33545068]; TPX2 (BioGRID) [PMID 30581152]; TRAF1 (BioGRID) [PMID 25996949]; TRAF2 (BioGRID) [PMID 33545068]; TRAF3 (BioGRID) [PMID 33545068]; TRAF6 (IntAct/DIP/BioGRID/HPRD) [PMID 10747026, 14960283, 15340068, 15870274, 16874300, 17389358 and 16 more]; TRIB3 (BioGRID) [PMID 26268733, 31286822]; TRIM11 (BioGRID) [PMID 27498865]; TRIM13 (BioGRID) [PMID 22178386, 31375263]; TRIM21 (BioGRID) [PMID 19201866, 26043024, 26347139, 26942676, 31852783, 34921137 and 1 more]; TRIM23 (BioGRID) [PMID 28871090]; TRIM25 (BioGRID) [PMID 29117863, 31710640, 34037656]; TRIM26 (BioGRID) [PMID 34079125]; TRIM27 (BioGRID) [PMID 36111389]; TRIM28 (IntAct) [PMID 28877994]; TRIM32 (BioGRID) [PMID 31685529, 33545068]; TRIM37 (BioGRID) [PMID 32908313, 34079125]; TRIM44 (BioGRID) [PMID 34211088].
SQSTM1 interacts with TRIM5 (BioGRID) [PMID 20357094]; TRIM50 (BioGRID) [PMID 22792322]; TRIM55 (BioGRID) [PMID 15802564, 18157088]; TRIM63 (IntAct/BioGRID) [PMID 15802564, 18157088, 31391242]; TRIM67 (BioGRID) [PMID 36215168]; TRIO (BioGRID) [PMID 33545068]; TRIOBP (IntAct) [PMID 28877994]; TRIP13 (BioGRID) [PMID 33545068]; TRIP4 (BioGRID) [PMID 27684187]; TRIP6 (BioGRID) [PMID 34079125]; TRMT61B (IntAct/BioGRID) [PMID 20562859]; TSR1 (BioGRID) [PMID 33545068]; TTC28 (BioGRID) [PMID 34079125]; TTF2 (BioGRID) [PMID 34079125]; TTK (BioGRID) [PMID 34079125]; TTN (BIND/BioGRID) [PMID 15802564, 33545068, 34402565]; TUBA1A (BioGRID) [PMID 22565157]; TUBA1B (IntAct/BioGRID) [PMID 28877994, 30581152]; TUBA1C (BioGRID) [PMID 30581152]; TUBB (IntAct/BioGRID) [PMID 30581152, 32814053, 33961781]; TUBB2A (BioGRID) [PMID 30581152]; TUBB4B (BioGRID) [PMID 33545068]; TUBG1 (BioGRID) [PMID 33545068]; TUFM (IntAct) [PMID 28877994]; TWF1 (IntAct/BioGRID) [PMID 28877994, 32707033].
SQSTM1 interacts with TWF2 (IntAct) [PMID 28877994]; TWNK (IntAct/BioGRID) [PMID 20562859]; TXNL1 (BioGRID) [PMID 22863883]; TYSND1 (BioGRID) [PMID 33545068]; UACA (IntAct) [PMID 28877994]; UBA1 (IntAct/BioGRID) [PMID 25260751, 33545068]; UBA52 (DIP/BioGRID/HPRD) [PMID 8702753, 12857745, 16007098, 17389358, 24642144, 25686248 and 2 more]; UBAP2L (BioGRID) [PMID 33545068]; UBB (IntAct/DIP/BioGRID/HPRD) [PMID 8702753, 12857745, 16007098, 17389358, 19427028, 24642144 and 5 more]; UBC (IntAct/DIP/BioGRID/HPRD) [PMID 8702753, 12857745, 15176995, 15340068, 16007098, 16691492 and 45 more]; UBD (BioGRID) [PMID 25422469]; UBE2D2 (BioGRID) [PMID 28322253, 31241013]; UBE2D3 (BioGRID) [PMID 28322253, 31241013]; UBE2N (IntAct) [PMID 25260751]; UBE2V1 (IntAct) [PMID 25260751]; UBQLN2 (BioGRID) [PMID 33277362, 33545068]; UBXN1 (IntAct/BioGRID) [PMID 26389662, 28877994]; UCHL1 (BioGRID) [PMID 34079125]; UCHL5 (BioGRID) [PMID 32292717]; ULK1 (IntAct/DIP/BioGRID) [PMID 17389358, 25040165, 25686248, 25723488, 30335599, 30907226 and 1 more]; ULK2 (BioGRID) [PMID 14702098]; ULK4 (IntAct/BioGRID) [PMID 32707033]; UNC45A (IntAct) [PMID 28877994]; UPF3B (BioGRID) [PMID 33545068]; UQCRH (BioGRID) [PMID 30581152].
SQSTM1 interacts with USP10 (BioGRID) [PMID 30469013, 31501480]; USP14 (BioGRID) [PMID 29995557, 32292717]; USP19 (BioGRID) [PMID 32453962]; USP20 (BioGRID) [PMID 32354117]; USP5 (IntAct) [PMID 28877994]; USP7 (IntAct) [PMID 28877994]; USP8 (BioGRID) [PMID 31241013]; UTP23 (BioGRID) [PMID 30581152]; UTRN (BioGRID) [PMID 30581152]; UXT (BioGRID) [PMID 33782410]; VAMP7 (BIND) [PMID 12813044]; VANGL2 (BioGRID) [PMID 26754771]; VAPA (BioGRID) [PMID 33545068]; VAPB (BioGRID) [PMID 33545068, 34948065]; VASP (BioGRID) [PMID 34079125]; VCL (IntAct) [PMID 28877994]; VCP (IntAct/BioGRID) [PMID 28877994, 29941173, 33545068]; VDAC1 (BioGRID) [PMID 33479200, 34037656]; VDR (IntAct/BioGRID) [PMID 27728806, 30793399]; VHL (BioGRID) [PMID 26743088]; VIL1 (IntAct) [PMID 28877994]; VIM (IntAct/BioGRID) [PMID 20562859, 28968743]; VIRMA (BioGRID) [PMID 29507755]; VPS26A (IntAct) [PMID 28877994]; VPS29 (IntAct/BioGRID) [PMID 32814053, 34037656].
SQSTM1 interacts with VPS37B (IntAct) [PMID 28877994]; VRK3 (IntAct/BioGRID) [PMID 32707033]; VTA1 (IntAct) [PMID 28877994]; VWA8 (BioGRID) [PMID 34079125]; VWCE (IntAct/BioGRID) [PMID 28514442, 33961781]; WASHC1 (IntAct) [PMID 23974797]; WBP4 (BioGRID) [PMID 34133714]; WDFY3 (IntAct/BioGRID) [PMID 20168092, 20417604, 20971078, 24128730]; WDR1 (IntAct) [PMID 28877994]; WDR18 (IntAct) [PMID 28877994]; WDR41 (IntAct) [PMID 27103069]; WDR5 (IntAct) [PMID 28877994]; WDR77 (IntAct/BioGRID) [PMID 28877994, 28977470]; WDR81 (BioGRID) [PMID 28404643]; WDR82 (IntAct/BioGRID) [PMID 28877994, 30581152]; WEE2-AS1 (BioGRID) [PMID 36123327]; WNK1 (BioGRID) [PMID 33545068]; WRAP73 (BioGRID) [PMID 34079125]; WT1 (IntAct) [PMID 32814053]; WWP2 (BioGRID) [PMID 35331737]; XIAP (BioGRID) [PMID 30275562]; XPO1 (BioGRID) [PMID 26673895, 33545068]; XRCC1 (IntAct) [PMID 28877994]; XRCC5 (IntAct) [PMID 28877994]; XRCC6 (IntAct) [PMID 28877994].
SQSTM1 interacts with XRN1 (IntAct) [PMID 28877994]; XRN2 (IntAct) [PMID 28877994]; YAP1 (IntAct) [PMID 28877994]; YBX1 (IntAct/BioGRID) [PMID 28877994, 33545068]; YEATS2 (BioGRID) [PMID 34079125]; YES1 (IntAct) [PMID 28877994]; YME1L1 (IntAct) [PMID 20562859]; YWHAB (BioGRID) [PMID 33545068]; YWHAE (IntAct/BioGRID) [PMID 28877994, 33545068]; YWHAG (IntAct/BioGRID) [PMID 36931259]; YWHAH (IntAct/BioGRID) [PMID 36931259]; YWHAZ (BioGRID) [PMID 14702098]; ZBED1 (IntAct) [PMID 28877994]; ZBTB18 (IntAct) [PMID 35800763]; ZC3H15 (BioGRID) [PMID 33545068]; ZC3H4 (BioGRID) [PMID 30581152]; ZC3HAV1 (BioGRID) [PMID 33545068]; ZCCHC10 (BioGRID) [PMID 33961781]; ZCCHC14 (BioGRID) [PMID 34079125]; ZCCHC2 (BioGRID) [PMID 34079125]; ZCCHC3 (IntAct) [PMID 28877994]; ZFAND5 (BioGRID) [PMID 21923101]; ZFP36L2 (BioGRID) [PMID 34079125]; ZFR (BioGRID) [PMID 33545068]; ZNF384 (BioGRID) [PMID 30581152].
SQSTM1 interacts with ZNF703 (IntAct) [PMID 28877994]; ZRANB1 (BioGRID) [PMID 33853758, 35944360].
SQSTM1 is in a complex with CHDH (CORUM) [PMID 25483962]; MAP1LC3A (CORUM) [PMID 25483962]; MAP2K5 (CORUM) [PMID 12813044]; PRKCI (CORUM) [PMID 12813044]; PRKCZ (CORUM) [PMID 15870274]; TRAF6 (CORUM) [PMID 15870274].